# establishment of mitochondrion localization

Organism: Mus musculus
Source: Gene Ontology annotations
Aspect: biological process
Evidence codes: IEA electronic annotation; IMP mutant phenotype; ISO sequence orthology

The directed movement of the mitochondrion to a specific location.

Genes annotated directly (4):
- Fez1 (fasciculation and elongation protein zeta 1): involved in, ISO; IEA
- Mark1 (MAP/microtubule affinity regulating kinase 1): involved in, IMP (has end location dendrite) PMID:18492799
- Myo19 (myosin XIX): involved in, IEA
- Nectin2 (nectin cell adhesion molecule 2): acts upstream of or within, IMP (occurs in sperm) PMID:10733589

Further genes annotated to more specific terms (38):
- Rhot1 (ras homolog family member T1)
- Dnm1l (dynamin 1-like)
- Mapt (microtubule-associated protein tau)
- Mgarp (mitochondria localized glutamic acid rich protein)
- Kifc2 (kinesin family member C2)
- Nefh (neurofilament, heavy polypeptide)
- Hdac6 (histone deacetylase 6)
- Trak2 (trafficking protein, kinesin binding 2)
- Armc10 (armadillo repeat containing 10)
- Armcx6 (armadillo repeat containing, X-linked 6)
- Kif5b (kinesin family member 5B)
- Actr10 (ARP10 actin-related protein 10)
- Kifbp (kinesin family binding protein)
- Map6 (microtubule-associated protein 6)
- Sybu (syntabulin (syntaxin-interacting))
- Agbl4 (ATP/GTP binding protein-like 4)
- Armcx3 (armadillo repeat containing, X-linked 3)
- Ubb (ubiquitin B)
- Tspan4 (tetraspanin 4)
- Uchl1 (ubiquitin carboxy-terminal hydrolase L1)
- Kif5c (kinesin family member 5C)
- Nefl (neurofilament, light polypeptide)
- Armcx1 (armadillo repeat containing, X-linked 1)
- Kif1b (kinesin family member 1B)
- Spast (spastin)
- Rhot2 (ras homolog family member T2)
- Hif1a (hypoxia inducible factor 1, alpha subunit)
- Agtpbp1 (ATP/GTP binding protein 1)
- Dynll1 (dynein light chain LC8-type 1)
- Epcip (exosomal polycystin 1 interacting protein)
- Pkd1 (polycystin 1, transient receptor potential channel interacting)
- Wasf1 (WASP family, member 1)
- Kif5a (kinesin family member 5A)
- Armcx2 (armadillo repeat containing, X-linked 2)
- Hsbp1 (heat shock factor binding protein 1)
- Trak1 (trafficking protein, kinesin binding 1)
- Tspan9 (tetraspanin 9)
- Map1b (microtubule-associated protein 1B)

Identifier: GO:0051654
Synonyms: establishment of mitochondria localization; establishment of mitochondrion localisation; mitochondria positioning; mitochondrial migration; mitochondrion positioning
Parent terms: is a mitochondrion localization; is a establishment of organelle localization
Child terms with annotated genes: mitochondrion migration along actin filament (1); establishment of mitochondrion localization, microtubule-mediated (32); mitocytosis (8)
